EmbryonicStemCell_Xu09_36genes
Homo sapiens, GeneSigDB

Table S8a.cardiac-enriched genes involved in functional categories; this table refers to genes in cardiac transcription network

Tissue: Embryonic Stem Cell
Study organism: Human
Platform: Illumina HumanWG 6 V3
Source paper: PMID 19658189, TableS8a1

Genes (36):
ADORA3, JUN, TNNI3, MEF2D, GATA6, NPPA, VWF, MYH6, MB, GATA4, PPARGC1A, MEF2A, MYL2, DMRT1, CKM, GATA5, TNNC1, DES, ATP2A2, TBX5, NPR3, CDKN1A, MYOCD, SLC8A1, HDAC9,
MEF2C, NKX2-5, MFN2, NPPB, CDH2, MAPRE3, COL2A1, TBX2, PDK4, MYLK, MYH11
